microRNA set: regulation of peptidyl-serine phosphorylation
Species: Mus musculus
Database: miEAA, miRPathDB GO Biological process mature

microRNAs (2):
- mmu-miR-142a-5p
- mmu-miR-186-5p
